Nodular fasciitis
Homo sapiens, Orphanet rare diseases and associated genes

A rare soft tissue tumor characterized by a solitary mass-forming fibrous proliferation that usually occurs in the subcutaneous tissue, composed of uniform fibroblastic/myofibroblastic cells displaying a loose growth pattern. Upper extremities, trunk, and head and neck are most frequently affected. The lesion typically grows rapidly and almost always measures less than five centimeters in diameter. Macroscopically, it may appear circumscribed or infiltrative but is not encapsulated. Recurrence after excision is very rare, and metastasis does not occur.

Identifier: ORPHA:477742
Parent terms: is a Subcutaneous tissue disease; is a Rare soft tissue tumor

Associated genes (2):
- MYH9 (myosin heavy chain 9): part of a fusion gene, PMID:21826056
- USP6 (ubiquitin specific peptidase 6): part of a fusion gene, PMID:21826056
